# increased astrocyte size

Organism: Mus musculus
Source: Mouse Genome Informatics, Mammalian Phenotype annotations of single-gene genotypes

increase in the size of the large neuroglial (macroglial) cells in the central nervous system

Genes whose perturbation gives this phenotype (1):
- Taco1 (translational activator of mitochondrially encoded cytochrome c oxidase I): Taco1<m1Anu>/Taco1<m1Anu> PMID:27319982

Identifier: MP:0020434
Synonyms: astrocyte hypertrophy; enlarged astrocytes; hypertrophic astrocytes
Parent terms: is a abnormal astrocyte size
